magnesium ion transport
Mus musculus, Gene Ontology annotations

The directed movement of magnesium (Mg) ions into, out of or within a cell, or between cells, by means of some agent such as a transporter or pore.

Identifier: GO:0015693
Parent terms: is a metal ion transport
Child terms with annotated genes: magnesium ion transmembrane transport (20)
Aspect: biological process
Evidence codes: IBA biological aspect of ancestor; IDA direct assay; IEA electronic annotation; IMP mutant phenotype; ISO sequence orthology; ISS sequence or structural similarity

Genes annotated directly (17):
- Cnnm2 (cyclin M2): acts upstream of or within, IDA PMID:21397062; IDA PMID:24706765
- Cnnm4 (cyclin M4): acts upstream of or within, IMP (occurs in large intestine) PMID:24339795 | involved in, IBA
- Kcnj2 (potassium inwardly-rectifying channel, subfamily J, member 2): acts upstream of or within, IDA PMID:8189383
- Magt1 (magnesium transporter 1): acts upstream of or within, ISO
- Mmgt1 (membrane magnesium transporter 1): acts upstream of or within, IDA PMID:18057121 | involved in, IDA PMID:18057121
- Mmgt2 (membrane magnesium transporter 2): acts upstream of or within, IDA PMID:18057121 | involved in, IDA PMID:18057121
- Nipa1 (non imprinted in Prader-Willi/Angelman syndrome 1 homolog (human)): involved in, IDA PMID:17166836; IEA; IBA
- Nipa2 (non imprinted in Prader-Willi/Angelman syndrome 2 homolog (human)): involved in, IDA PMID:18667602; IEA; IBA; ISO
- Nipal1 (NIPA-like domain containing 1): involved in, IDA PMID:18667602; IEA; IBA
- Nipal2 (NIPA-like domain containing 2): involved in, IEA; IBA
- Nipal3 (NIPA-like domain containing 3): involved in, IEA; IBA
- Nipal4 (NIPA-like domain containing 4): involved in, IDA PMID:18667602; IEA; IBA
- Slc41a1 (solute carrier family 41, member 1): involved in, IEA; ISO
- Slc41a2 (solute carrier family 41, member 2): involved in, IDA PMID:15809054; IEA; ISO
- Slc41a3 (solute carrier family 41, member 3): involved in, IEA
- Trpm7 (transient receptor potential cation channel, subfamily M, member 7): involved in, IEA; ISO
- Tusc3 (tumor suppressor candidate 3): acts upstream of or within, ISS; ISO | involved in, ISO

Further genes annotated to more specific terms (5):
Trpm6, Mrs2, Slc11a1, Zdhhc13, Tmem94
